Transcription factor: NKX6-2 (NK6 homeobox 2)
Species: Homo sapiens
Database: ChEA3 tissue library, breast
Content: genes co-expressed with the factor in samples of this tissue

Co-expressed genes (300):
RD3, POTEA, RP11-388G3.1, OR51M1, RP4-633H17.2, PABPC1P13, IGHV1-12, MESTP2, IGHV1OR16-3, MKNK2P1, IGKV2-23, B3GNT2P1, GPR156, AC009237.5, SPA17P1, OR9S24P, RPS26P35, NCAPD2P1, RP11-266I3.8, IGKV2D-23, OR3D1P, CCDC102A, RP11-635O16.1, RP11-956A19.1, ENPP7P14,
GU182357.6, MED28P5, RP1-281E18.1, RPS21P8, CFL1P2, KRTAP2-5P, FAM90A7, RP11-324J13.1, RP11-468N14.5, IGLV7-35, REXO1L4P, CHEK2P5, RP5-945F2.1, SETD6P1, HSPE1P19, RP11-32P22.1, RP11-1053O12.1, RP11-466F5.4, FAM90A21P, RP11-399L7.3, TUBB4BP4, RPS5P7, RPP40P1, CTD-2272G21.2, OR51G1,
CTD-2302A16.2, CTD-2553L13.7, RP11-170L3.5, AC152010.1, OR4A5, RP11-56P9.5, RP11-502M1.1, NPS, PYDC2, RP11-776A13.4, TAAR9, RPS27P12, YR211F11.2, CXorf65, RP11-113C12.2, CPLX3, MAP1LC3P, RP11-72M10.7, EFCAB8, RP11-293G6__B.8, RP11-365H23.1, HOXA13, CCNYL3, IGKV1D-22, EFHB,
RP4-591B8.3, RP11-1217F2.19, PABPC1P12, RNF5P1, RP11-96J19.1, BOD1L2, RPL7L1P12, GM2AP1, GFRA2, CTSLP1, RP11-210H10__A.1, PCDH8P1, AL590762.11, CDH22, IL2RG, SMARCE1P4, KIR2DS5, OR5M5P, RP11-216P16.7, KB-288A10.17, RP11-1007J8.1, OR12D3, RP11-738O11.13, HMGB3P14, AC007312.3,
TMEM100, RP11-15E1.6, RP11-496I2.4, RPL36AP35, KRTAP13-4, GLULP3, RP11-472G23.3, RP11-1217F2.22, AC006987.5, IGKV1-22, CCDC28A-AS1, RP11-707M1.7, CYP46A4P, MEMO1P4, SEMA6D, HMGN2P39, OSBPL9P1, DRD5P2, RP1-241P17.7, BNIP3P36, AP000351.3, EIF2S2P2, HOXA11, RP4-785G19.2, RP11-107C10.1,
SFTPC, DEFB113, ARL2BPP6, RP11-361A21.3, OR5AM1P, TFPT, RP11-94P14.1, RP11-754I20.1, CELA2B, SLC25A6, OR8U3, KCNT1, RPA2P3, METTL15P3, GPRASP3P1, RPSAP10, TEX36, TRAPPC2B, RP11-158D2.1, IMPDH1P6, EGLN3P1, RP11-1109M24.12, MTCO3P10, PDLIM1P2, AC090774.2,
AC004754.3, RP11-735A19.3, MTND5P6, YBX2P1, AC004987.9, OR4K6P, CNN2P3, RP11-197O8.1, RP4-777G9.1, AC128677.3, RPL35AP21, RP11-30P6.1, RP5-1050K3.3, SPTLC1P4, SLC10A6, RP11-468N14.1, HS3ST5, FUT7, ZNF45, KRT18P64, EGLN2, RP11-493E3.1, LRIT1, RPS4XP12, PDLIM1P3,
MTND4P4, RP11-44F14.4, BRD7P4, MARCHF3, RP11-511I11.2, RP11-626K17.5, MTND4LP7, RP11-152F13.10, CNN2P2, CFAP77, AC004022.8, AC002429.5, RP11-81A1.8, RP11-392A14.9, COLEC11, AC002366.3, RP11-310H4.6, XTBD1P1, UBL4B, AKAP8P1, TRGVB, RP11-1217F2.21, KIR2DS1, RP11-79C23.1, RP11-5P18.10,
OSTCP5, SMARCE1P3, NPIPB1P, RP11-466F5.3, AP1S2P1, LHCGR, OR7E62P, TYRO3P, RP11-157L3.11, SYN1, AL590763.16, RPL7L1P9, AC006987.6, LINC00328-2P, CDX4, CASQ1, SH2B1, BORCS8P1, IFNA21, NR4A3, MTCYBP29, PCARE, RP11-989E6.11, OR2T11, DTX2P1,
PABPC1P8, SPMIP7, SYT7, TRMT112P3, RP11-479A21.1, TYW1, MT1HL1, RP11-548K12.10, KLF2P2, MRPL22, TSPYL6, ALOX12P2, AC125634.1, RP11-501C14.9, FOXO4, FAM151B, FAM90A10, KNOP1P5, WDR75, MTATP6P19, RP11-644F5.12, ZP3RP, RAP1GAP, ADAM21P1, ESRRA,
RP11-568G11.4, CFL1P3, TBX21, OR7E122P, RP11-29O6.2, KARS1P2, PIK3C2B, WBP11P1, TRPV3, GRWD1, OR5AP1P, NUDT1, CEACAM22P, KLHL26, RPL10AP5, RP11-548K12.3, MTCYBP32, FOLH1B, GRIA3, RP11-272P10.3, RGSL1, RP11-192C21.3, OFD1P17, NDUFS5P2, RP11-707O23.5,
RPL21P108, IGLVIVOR22-1, AL121578.7, RP11-582E3.4, SBDS, FUT8, SAMD7, RP11-287F9.1, PSG7, RANBP10, TSPAN10, GOLGA2P3Y, NFKBIA, VN1R17P, UOX, SLC23A2, CYP2T3P, AF186192.5, RP11-366M4.14, LCE2A, GXYLT1P3, RP11-822E23.6, RP5-1173I20.1, RP13-36G14.3, PGAP4
